Organism: Homo sapiens
Source: DisGeNET, all sources
Class: Disease or Syndrome

Score below 0.1, mostly text-mined (8):
SCN1A, IL1B, IL1RN, PCDH19, CXCL1, IL1A, IL1R1, SCN2A

Disease: Febrile infection related epilepsy syndrome
UMLS: C4049262
